# PD186888

Organism: Homo sapiens
Source: Probes & Drugs

Targets (9):
- MAP4K2 (mitogen-activated protein kinase kinase kinase kinase 2): biochemical pActivity 5.3
- MAP4K4 (mitogen-activated protein kinase kinase kinase kinase 4): biochemical pActivity 5.3
- MAPK10 (mitogen-activated protein kinase 10): biochemical pActivity 6.28
- MAPK8 (mitogen-activated protein kinase 8): biochemical pActivity 6.41
- MAPK9 (mitogen-activated protein kinase 9): biochemical pActivity 6.18
- PKN2 (protein kinase N2): biochemical pActivity 5.1
- PRKD2 (protein kinase D2): biochemical pActivity 5.6
- PRKD3 (protein kinase D3): biochemical pActivity 5.4
- STK17A (serine/threonine kinase 17a): biochemical pActivity 5.6
